Organism: Homo sapiens
Source: Enrichr library Jensen TISSUES
Set type: genes or proteins expressed in a tissue or cell type
Resource: http://tissues.jensenlab.org/

Genes (14):
DNAJC7 UBQLN4 SNX8 FTSJ1 PIBF1 NKX2-4 SLC25A46 TAPBP TTC3 FOXD1 DEFB106A EME2 FBN3 FOXG1

Gene set: bf2
